Translational gtpases (TRGTP)
Drosophila melanogaster, FlyBase gene groups

Identifier: FBgg0001567
Parent terms: subgroup of Gtpases (GTPASE)

Members (18):
- CG2017 (uncharacterized protein)
- CG33158 (uncharacterized protein)
- CG4849 (uncharacterized protein)
- Dgp-1 (Dgp-1)
- eEF1alpha1 (eukaryotic translation elongation factor 1 alpha 1)
- eEF1alpha2 (eukaryotic translation elongation factor 1 alpha 2)
- eEF2 (eukaryotic translation elongation factor 2)
- eEFSec (eukaryotic translation elongation factor, selenocysteine-specific)
- eIF2gamma (eukaryotic translation initiation factor 2 subunit gamma)
- eIF5B (eukaryotic translation initiation factor 5B)
- eRF3 (eukaryotic translation release factor 3)
- HBS1 (HBS1)
- mEFG1 (mitochondrial translation elongation factor G 1)
- mEFTu1 (mitochondrial translation elongation factor Tu 1)
- mEFTu2 (mitochondrial translation elongation factor Tu 2)
- mIF2 (mitochondrial translation initiation factor 2)
- mRRF2 (mitochondrial ribosome recycling factor 2)
- waw (waclaw)
